Organism: Homo sapiens
Source: DSigDB
Evidence: text mining of abstracts

Genes named with it (11):
- AKR1B1 (aldo-keto reductase family 1 member B): PMID 21127946, 22664197, 20447465, 23597921, 23711518, 24128404
- CBS (cystathionine beta-synthase): PMID 22246589, 24346846, 24505419, 24435686, 21828018, 22021579
- DCR (Down syndrome chromosome region): PMID 21477590, 23988570, 23506391, 23291620, 21212945
- DECR1 (2,4-dienoyl-CoA reductase 1): PMID 21477590, 21439482, 22328666, 23103205, 23578809, 23506391
- INS (insulin): PMID 23916161, 23796483, 21765599, 21434778, 21977910, 21969058
- LRSAM1 (leucine rich repeat and sterile alpha motif containing 1): PMID 21913417, 24097415, 24097415, 20600873, 21699927
- NDUFA5 (NADH:ubiquinone oxidoreductase subunit A5): PMID 22664197, 23432201, 22328666, 23475614, 20066468, 22721947
- PHETA1 (PH domain containing endocytic trafficking adaptor 1): PMID 20420851, 21271323, 21276966, 22984141, 23733812
- SORD (sorbitol dehydrogenase): PMID 23498864, 23498864, 20171913, 22721947, 22721947, 22883556
- UBL4A (ubiquitin like 4A): PMID 21664992, 21664992, 21977910, 21257343, 21969058
- XDH (xanthine dehydrogenase): PMID 23432201, 22306314, 22178745, 22526783, 21085948

Compound: xylitol
